Organism: Homo sapiens
Source: miEAA, miRTarBase mature

microRNAs (6):
hsa-miR-193b-3p, hsa-miR-1180-3p, hsa-miR-192-5p, hsa-miR-1-3p, hsa-miR-215-5p, hsa-miR-34a-5p

microRNA set: MCM6
